regulation of synaptic transmission
Homo sapiens, Harmonizome dataset GO Biological Process Annotations 2015

Any process that modulates the frequency or rate of synaptic transmission, the process of communication from a neuron to a target (neuron, muscle, or secretory cell) across a synapse. (Gene Ontology, GO_0050804)

Link: http://amigo.geneontology.org/amigo/term/GO:0050804
Set type: biological process

Genes (246):
DLG4 LRRTM1 PTK2B RGS14 DRD3 PLK2 STX1A SRF S100B SEPTIN5 DRD1 GFAP SNAP47 JPH3 NLGN4X DBI NPTN DBN1 GRM1 SYDE1 GRM5 RASGRF1 SNCA NETO1 MAPK8IP2
TACR1 PRKCZ CAMK2B ASPNAT CHRNB2 CCL2 KIT USP46 RAB8A LRP8 SLC30A1 SYNGAP1 NPY5R OXTR NTF3 GRM7 DRD4 CALB1 PATE4 OPHN1 PINK1 CTNND2 STX1B RARA GRIK3
PLCL1 GDNF SYN3 CPLX4 GRIA1 SHANK2 CHRNA3 CPEB3 GLUL RAB11A SNAP25 HCRT ACHE ARF1 ANAPC2 GNAI2 PPP1R9B SNCAIP TOR1A UNC13B NTRK2 SIPA1L1 CHRNB4 CD38 NF1
RIMS4 MGLL SNCG EPHB2 EGFR GPER1 NEURL1 CRHR1 TAC1 ITPKA CA7 STAR JPH4 RAB3A BTBD9 UNC13A NISCH PXK GPM6B SPHK1 GRM8 CPEB1 OXT PER2 ATP2B2
CHAT RAB3GAP1 ADRA1A NTRK1 SLC24A2 TNR BDNF SLC6A1 CPLX3 CAMK2A PSEN1 DRD2 DTNBP1 BCHE PPFIA3 APOE GRID2IP NFATC4 NMU PSEN2 GRM2 SYN1 CPLX2 CNR1 LGI1
KCNMB4 SYNJ1 STX3 NLGN2 KRAS MECP2 PRKCE HRAS ATAD1 KIF5B NSMF VAMP2 ITPR3 NRAS PRKN STXBP1 RAB5A PICK1 LRRTM2 NPY2R PLA2G6 CNTN4 EIF4EBP2 UCN NEUROD2
SERPINE2 SLC1A3 NOS1 PPP3CA GRM4 CSPG5 MYO6 NLGN3 GIPC1 CNTNAP4 HRH2 YWHAG RETN PFN2 GRIN2A NRXN1 EGR2 SLC6A4 SHISA9 UTS2 HTR2A NCDN BRAF HAP1 EDN1
RAPGEF2 LAMA2 GRIK5 PLAT CACNA2D2 PPP3CB RIMS3 KISS1R BAIAP2 ADIPOQ ABHD6 ADCYAP1 HTR6 ARRB2 NPS P2RX3 STX4 EGR1 GIP RIMS1 GRIK1 GSK3B CNR2 PLCL2 GRIN1
RAB3B GRM6 DRD5 SYT11 CRH CACNA1A PRKACA RIN1 GRIK2 NGF KCNC4 HTT KCNJ10 LRRK2 HTR1B GRM3 SYT1 CDC20 MEF2C RAP1B CDK5 YWHAH HRH1 SHANK3 NLGN4Y
ADORA1 GRIN2B ARC SYNGR1 TACR2 IFNG PTEN CNTN2 RELN SYP RAPSN RAP1A AGT PTGS2 CA2 NAPA TNF KCNC3 NLGN1 PNKD NR2E1
